# activin responsive factor complex

Organism: Homo sapiens
Source: miEAA, miRPathDB GO Cellular component mature

microRNAs (10):
- hsa-miR-125a-5p
- hsa-miR-145-5p
- hsa-miR-146a-5p
- hsa-miR-18a-5p
- hsa-miR-203a-3p
- hsa-miR-205-5p
- hsa-miR-27a-3p
- hsa-miR-27b-3p
- hsa-miR-6072
- hsa-miR-6891-3p
